# lipoyl(octanoyl) transferase activity

Organism: Aspergillus nidulans FGSC A4
Source: Gene Ontology annotations
Aspect: molecular function
Evidence codes: IBA biological aspect of ancestor; IEA electronic annotation

Catalysis of the reaction: L-lysyl-[protein] + octanoyl-[ACP] = H+ + holo-[ACP] + N6-octanoyl-L-lysyl-[protein].

Genes annotated directly (1):
- ANIA_04781 (lipoyl(octanoyl) transferase LIP2): enables, IBA; IEA

Identifier: GO:0033819
Synonyms: lipoate/octanoate transferase activity; lipoyl (octanoyl)-acyl carrier protein:protein transferase activity; lipoyl (octanoyl)-acyl-carrier-protein-protein N-lipoyltransferase activity; octanoyl-acyl carrier protein-protein N-octanoyltransferase activity; octanoyl-acyl-carrier-protein-protein N-octanoyltransferase activity; octanoyl-acyl-carrier-protein:protein N-octanoyltransferase activity
Parent terms: is a acyltransferase activity, transferring groups other than amino-acyl groups; is a catalytic activity, acting on a protein
